GO term: transketolase or transaldolase activity
Species: Escherichia coli K-12
Database: Gene Ontology annotations
Description: Catalysis of the transfer of an aldehyde or ketonic group from one compound (donor) to another (acceptor).
Identifier: GO:0016744
Synonyms: transferase activity, transferring aldehyde or ketonic groups
Parent terms: is a transferase activity
Child terms with annotated genes: acetolactate synthase activity (5); transaldolase activity (2); transketolase activity (2); 1-deoxy-D-xylulose-5-phosphate synthase activity (1); 2-succinyl-5-enolpyruvyl-6-hydroxy-3-cyclohexene-1-carboxylic-acid synthase activity (1)
Aspect: molecular function
Evidence codes: IDA direct assay

Genes annotated directly (1):
- talB (transaldolase B): enables, IDA PMID:9883893

Further genes annotated to more specific terms (10):
- tktA (transketolase 1)
- ilvB (acetohydroxy acid synthase I subunit IlvB)
- ilvI (acetolactate synthase/acetohydroxybutanoate synthase, catalytic subunit)
- ilvN (acetohydroxy acid synthase I subunit IlvN)
- dxs (1-deoxy-D-xylulose-5-phosphate synthase)
- tktB (transketolase 2)
- talA (transaldolase A)
- ilvH (acetolactate synthase/acetohydroxybutanoate synthase, regulatory subunit)
- ilvM (acetolactate synthase II subunit IlvM)
- menD (2-succinyl-5-enolpyruvyl-6-hydroxy-3-cyclohexene-1-carboxylate synthase)
